Disease: mantle cell lymphoma
Species: Mus musculus
Database: Rat Genome Database disease ontology annotations
Description: A B-cell lymphocytic neoplasm due to CD5 positive antigen-naive pregerminal center B-cell within the mantle zone that surrounds normal germinal center follicles.
Identifier: DOID:0050746
Synonyms: Centrocytic Small-Cell Lymphoma; centrocytic small-cell lymphomas; Diffuse Lymphocytic Lymphoma, Poorly Differentiated; Lymphoma, Lymphocytic, Diffuse, Intermediate Differentiated; Lymphoma, Lymphocytic, Intermediate; Mantle-Cell Lymphomas
Parent terms: is a B-cell lymphoma
Evidence codes: IAGP association of genotype and phenotype; ISO sequence orthology

Genes annotated directly (18):
- Ak1 (adenylate kinase 1): ISO from CTD PMID:23676220
- Arhgap29 (Rho GTPase activating protein 29): ISO from CTD PMID:17488656
- Atm (ataxia telangiectasia mutated): ISO from ClinVar PMID:23807571
- Btk (Bruton agammaglobulinemia tyrosine kinase): treatment, ISO PMID:23045577
- Ccdc50 (coiled-coil domain containing 50): ISO PMID:19641524
- Ccnd1 (cyclin D1): ISO from CTD PMID:22383795; ISO PMID:24060591
- Ccnd2 (cyclin D2): IAGP from MouseDO
- Cd79b (CD79B antigen): ISO PMID:10329919 | treatment, ISO PMID:17374736
- Ctnnb1 (catenin beta 1): ISO from CTD PMID:18787224
- Eif4e (eukaryotic translation initiation factor 4E): ISO from CTD PMID:17148679
- Eif4ebp1 (eukaryotic translation initiation factor 4E binding protein 1): ISO from CTD PMID:17148679
- Gsk3b (glycogen synthase kinase 3 beta): ISO from CTD PMID:18787224
- Mtor (mechanistic target of rapamycin kinase): ISO from CTD PMID:17148679
- Pik3cd (phosphatidylinositol-4,5-bisphosphate 3-kinase catalytic subunit delta): ISO from CTD PMID:23676220
- Pramex1 (PRAME like, X-linked 1): ISO PMID:16620968
- Tnfrsf10b (tumor necrosis factor receptor superfamily, member 10b): ISO PMID:16217763 | susceptibility, ISO PMID:15531454
- Wnt10a (WNT family member 10A): ISO from CTD PMID:18787224
- Wnt3 (WNT family member 3): ISO from CTD PMID:18787224
